# GAMBOGIC ACID

Organism: Homo sapiens
Source: Probes & Drugs

Targets (11):
- BLM (BLM RecQ like helicase): biochemical pActivity 4.55
- HSD17B10 (hydroxysteroid 17-beta dehydrogenase 10): biochemical pActivity 4.6
- MAPK1 (mitogen-activated protein kinase 1): biochemical pActivity 4.7
- RORC (RAR related orphan receptor C): biochemical pActivity 5.4
- HPGD (15-hydroxyprostaglandin dehydrogenase): biochemical pActivity 4.45
- TP53 (tumor protein p53): biochemical pActivity 5.3
- MAPT (microtubule associated protein tau): biochemical pActivity 4.55
- FTL (ferritin light chain): biochemical pActivity 4.55
- ALOX15 (arachidonate 15-lipoxygenase): biochemical pActivity 4.8
- CYP3A4 (cytochrome P450 family 3 subfamily A member 4): biochemical pActivity 4.4
- KDM4E (lysine demethylase 4E): biochemical pActivity 4.4
